Organism: Homo sapiens
Source: Harmonizome dataset PFOCR Pathway Figure Associations 2024
Set type: pathway
Association: protein-pathway associations extracted from figures in published literature
Measurement: association by literature curation

Genes (7):
- XIAP (X-linked inhibitor of apoptosis)
- STAT3 (signal transducer and activator of transcription 3)
- STAT1 (signal transducer and activator of transcription 1)
- BAD (BCL2 associated agonist of cell death)
- IRS1 (insulin receptor substrate 1)
- ELK1 (ETS transcription factor ELK1)
- BID (BH3 interacting domain death agonist)

Gene set: PMC2972203__F8
Reverse-Phase Phosphoproteome Analysis of Signaling Pathways Induced by Rift Valley Fever Virus in Human Small Airway Epithelial Cells (Pathway Figure Optical Character Recognition, )
Study: PMC2972203
Link: https://pfocr.wikipathways.org/figures/PMC2972203__F8.html
